Disease: Panhypogammaglobulinemia
Species: Homo sapiens
Database: DisGeNET, all sources
UMLS: C1328587
Class: Finding

Score 0.1 to 0.3 (20):
BTK ERCC2 ERCC3 GTF2E2 SP110 JAK3 CIITA RAG1 RAG2 RFX5 RFXAP SKIC2 TP53 ZAP70 RNF113A RFXANK SKIC3 DCLRE1C MPLKIP GTF2H5
